Multiple mitochondrial dysfunctions syndrome type 3
Homo sapiens, Orphanet rare diseases and associated genes

A rare neurometabolic disease, due to a lipoic acid biosynthesis defect, with a highly variable phenotype, typically characterized by early-onset acute or subacute developmental delay or regression frequently associated with feeding difficulties. Clinical severity is variable and may range from mild cases which present a later onset with slow neurological deterioration and general improvement over time to severe cases with clinical signs since birth and leading to early death. Associated manifestations include hypotonia, vision loss, respiratory failure, seizures, and intellectual disability. Brain magnetic resonance imaging frequently shows cavitating leukoencephalopathy with lesions in the periventricular/central white matter and parieto-occiîtal lobes.

Identifier: ORPHA:363424
Parent terms: is a Multiple mitochondrial dysfunctions syndrome

Associated genes (1):
- IBA57 (iron-sulfur cluster assembly factor IBA57): disease-causing germline mutation(s), PMID:23462291
